microRNA set: IL12A
Species: Homo sapiens
Database: miEAA, miRTarBase mature

microRNAs (3):
hsa-miR-10a-5p, hsa-miR-21-5p, hsa-miR-26b-5p
